Norrin signaling pathway
Gallus gallus, Gene Ontology annotations

The series of molecular signals initiated by binding of the cysteine knot protein Norrin to a Frizzled 4 (Fzd4) family receptor on the surface of the target cell and ending with a change in cell state.

Identifier: GO:0110135
Parent terms: is a cell surface receptor signaling pathway
Aspect: biological process
Evidence codes: IBA biological aspect of ancestor; IEA electronic annotation

Genes annotated directly (3):
- FZD4 (frizzled class receptor 4): involved in, IEA
- LRP5 (LDL receptor related protein 5): involved in, IEA
- NDP (NDP, norrin cystine knot growth factor): involved in, IBA; IEA
